# FOXA2 (forkhead box A2)

Organism: Homo sapiens
Source: LncTarD

Positively regulated targets (1):
- LINC00261 (long independently transcribed non-coding RNA 261): Lung adenocarcinoma, transcriptional regulation, DNA damage(+); Pancreatic adenocarcinoma, transcriptional regulation, cell migration(-);cell invasion(-); PMID 30796052, 32414223
